Organism: Saccharomyces cerevisiae S288C
Source: Gene Ontology annotations
Aspect: biological process
Evidence codes: IDA direct assay

Genes annotated directly (1):
- MRX21 (Mrx21p): involved in, IDA PMID:24296033

GO term: 3'-phospho-5'-adenylyl sulfate transmembrane transport
The process in which 3'-phospho-5'-adenylyl sulfate is transported across a membrane.
Identifier: GO:1902559
Synonyms: 3'-phosphoadenosine 5'-phosphosulfate transmembrane transport
Parent terms: is a 3'-phosphoadenosine 5'-phosphosulfate transport; is a purine-containing compound transmembrane transport; is a nucleotide transmembrane transport
